Organism: Mus musculus
Source: miEAA, miRPathDB GO Biological process mature

microRNAs (3):
- mmu-miR-208a-3p
- mmu-miR-208b-3p
- mmu-miR-499-5p

microRNA set: synapse assembly
